Mkx (mohawk homeobox)
Mus musculus, TFLink, small- and large-scale evidence

Targets (3):
Scx Tgfb2 Myod1
